interleukin-7 receptor binding
Bos taurus, Gene Ontology annotations

Binding to an interleukin-7 receptor.

Identifier: GO:0005139
Parent terms: is a cytokine receptor binding; is a growth factor receptor binding
Aspect: molecular function
Evidence codes: IEA electronic annotation

Genes annotated directly (1):
- IL7 (interleukin 7): enables, IEA
